Organism: Drosophila melanogaster
Source: FlyBase phenotype annotations (phenotypic class, or the anatomical structure affected)
Further genes annotated only to more specific terms: 552

Genes whose perturbation gives this phenotype (62):
- 18w (18 wheeler): 18w<js3> PMID:38996053; 18w<js2> PMID:38996053; 18w<js1> PMID:38996053
- abd-A (abdominal A): abd-A<D24> PMID:1352698; abd-A<MX2> PMID:1352698; abd-A<P10> PMID:1352698; 3 more
- aqz (aaquetzalli): aqz<CB03335> PMID:29942698; aqz<5> PMID:29942698; aqz<EY11495> PMID:29942698; 4 more
- aurA (aurora A): aurA<8839> PMID:17182871
- baf (barrier to autointegration factor): baf<1> PMID:12902403
- ball (ballchen): ball<E107> PMID:16301329
- barr (barren): barr<E831> (embryonic stage)
- bcd (bicoid): bcd<CRISPR> (embryonic stage) PMID:38167241
- br (broad): br<npr-3> PMID:1936557
- brat (brain tumor): brat<js2> PMID:38996053; brat<js1> PMID:38996053; brat<js3> PMID:38996053
- C1GalTA (Core 1 Galactosyltransferase A): C1GalTA<js2> PMID:38996053; C1GalTA<js1> PMID:38996053
- cal1 (chromosome alignment defect 1): cal1<2k32> (embryonic stage) PMID:23979936
- CASK (CASK): CASK<β-null> (larval stage) PMID:37805506
- CG9171 (uncharacterized protein): CG9171<js3> PMID:38996053; CG9171<js4> PMID:38996053; CG9171<js2> PMID:38996053; 1 more
- Col4a1 (Collagen type IV alpha 1): Col4a1<del.hs> PMID:28306099; Col4a1<js1> PMID:38996053
- Dark (Death-associated APAF1-related killer): Dark<CD4> PMID:10559939; Dark<1> PMID:16533943; Dark<2> PMID:16533943; 1 more
- Delta (delta): Delta<RevF10> PMID:9169848; Delta<RevF10> (germline clone) PMID:9169848
- dia (diaphanous): dia<js1> PMID:38996053; dia<3> PMID:7821209; dia<9> PMID:7821209; 1 more
- drpr (draper): drpr<unspecified> (embryonic stage) PMID:39799566
- en (engrailed): en<C> PMID:8812058
- Fer1HCH (Ferritin 1 heavy chain homologue): Fer1HCH<00451> (embryonic stage) PMID:26192321
- Fer2LCH (Ferritin 2 light chain homologue): Fer2LCH<00035> (embryonic stage) PMID:26192321
- for (foraging): for<R> (larval stage, conditional) PMID:10412985
- fzr (fizzy-related): fzr<CR00643-TG4.2> PMID:34788397
- hay (haywire): hay<nc2> PMID:12221129
- hkb (huckebein): hkb<1> PMID:8812058
- ifc (infertile crescent): ifc<js1> PMID:38996053; ifc<js2> PMID:38996053; ifc<js3> PMID:38996053
- l(2)gl (lethal (2) giant larvae): l(2)gl<js1> PMID:38996053
- Mad (Mothers against dpp): Mad<B1> (larval stage) PMID:8681796
- mam (mastermind): mam<s9998> PMID:33993981
- Med (Medea): Med<2> PMID:7705627; Med<3> PMID:7705627; Med<4> PMID:7705627
- mrn (marionette): mrn<9> PMID:17986012
- mtSSB (mitochondrial single stranded DNA-binding protein): mtSSB<S004613> (larval stage) PMID:11294889
- mxc (multi sex combs): mxc<1> PMID:37281385
- Myd88 (Myd88): Myd88<kra-56> (embryonic stage) PMID:28373203
- N (Notch): N<55e11> (germline clone) PMID:9169848
- NimC4 (Nimrod C4): NimC4<KO> (embryonic stage) PMID:39799566
- NT1 (Neurotrophin 1): NT1<55> PMID:23892553; NT1<41> PMID:23892553
- Orc3 (Origin recognition complex subunit 3): Orc3<vr6.6> PMID:10402192; Orc3<vr6.35> PMID:10402192; Orc3<lE344> PMID:10402192
- Pen (Pendulin): oho31<k14401b> PMID:7790350
- per (period): per<01> (larval stage) PMID:39682693
- Pex5 (Peroxin 5): Pex5<MI06050> (embryonic stage 15) PMID:30389805
- Ppn (Papilin): Ppn<MI03189> PMID:38996053
- Pvf3 (PDGF- and VEGF-related factor 3): Pvf3<js1> PMID:38996053
- Rme-8 (Receptor mediated endocytosis 8): Rme-8<js1> PMID:38996053; Rme-8<js3> PMID:38996053; Rme-8<js2> PMID:38996053
- rnh1 (ribonuclease H1): rnh1<1> PMID:11523794
- santa-maria (scavenger receptor acting in neural tissue and majority of rhodopsin is absent): santa-maria<cri> (embryonic stage) PMID:39799566; santa-maria<1> (embryonic stage) PMID:39799566
- Sema1a (Semaphorin 1a): Sema1a<k13702> (embryonic stage) PMID:28894005
- sens-2 (senseless-2): sens-2<js3> PMID:38996053; sens-2<js2> PMID:38996053; sens-2<js1> PMID:38996053; 1 more
- SkpA (SKP1-related A): SkpA<1> PMID:12730292
- smid (smallminded): smid<C161> PMID:9767094
- Spc105R (Spc105-related): Spc105R<IR8> (embryonic stage) PMID:23979936; Spc105R<3C157> (embryonic stage) PMID:23979936
- Srrm234 (Serine-arginine repetitive matrix 2/3/4): Srrm234<eMIC-> (larval stage) PMID:35089784
- ssp (sunspot): ssp<598> PMID:20430750
- Tango1 (Transport and Golgi organization 1): Tango1<js1> PMID:38996053
- tilF: tilF<1>; tilF<1> PMID:8011334
- Top2 (Topoisomerase 2): Top2<f05145> PMID:21304601
- trio (trio): trio<E4.1> PMID:10798397
- trol (terribly reduced optic lobes): trol<sd>
- vkg (viking): vkg<js1> PMID:38996053
- wor (worniu): wor<js1> PMID:38996053
- wts (warts): wts<e26-1> PMID:7743921; wts<e26-1> (larval stage) PMID:7743921

Phenotype: larval central nervous system
Central nervous system of the embryo/larva.
Identifier: FBbt:00001919
Synonyms: embryonic/larval central nervous system; embryonic/larval CNS
Parent terms: is a central nervous system; part of larval nervous system
Child terms with annotated genes: larval ventral nerve cord (193); larval anterior commissure (23); larval posterior commissure (24); larval neuromere (128); larval brain (362); embryonic/larval cervical connective (4); embryonic/larval stomatogastric nervous system (10); larval neuroblast (107); embryonic/larval CNS subperineurial glial cell (7); cell body rind of larval central nervous system (7); larval subesophageal zone (1); larval sensory compartment (1); larval interneuron (100); larval neuropil glial sheath (6)
